Gene set: Metastatic Pheochromocytoma
Species: Homo sapiens
Database: Harmonizome dataset DisGeNET Gene-Disease Associations
Link: https://www.disgenet.org/browser/0/1/0/C0279821
Set type: disease
Association: gene-disease associations curated from genetic association studies
Measurement: genetic association by data aggregation from genome-wide association and other genetic association studies

Genes (7):
- ATRX (ATRX chromatin remodeler)
- MYC (MYC proto-oncogene, bHLH transcription factor)
- SDHB (succinate dehydrogenase complex iron sulfur subunit B)
- SDHD (succinate dehydrogenase complex subunit D)
- SMUG1 (single-strand-selective monofunctional uracil-DNA glycosylase 1)
- TP53 (tumor protein p53)
- TSC2 (TSC complex subunit 2)
